Organism: Homo sapiens
Source: ChEA3 tissue library, ovary
Content: genes co-expressed with the factor in samples of this tissue

Co-expressed genes (300):
RP11-760D2.7, NOXRED1, PDCL3P5, TRAF7, MYOG, AC009065.1, TPM3P7, HNRNPA1L2, ADAMTS8, SLC25A51P1, RP1-261D10.1, RP11-244J10.1, ZNF362, OR7E161P, ANKRD26P3, CTD-2318O12.1, HHATL, C16orf82, RP11-11A5.1, CTSLP8, RP4-597J3.1, RP11-34P13.16, TRMO, RPL7P24, RP11-1180F24.1,
LRCH4, CARD6, OR5BE1P, RP11-297B17.2, RPL7P34, CTD-2061E19.1, CYCSP4, RP11-421K23.1, OR2AL1P, NUCKS1P1, IL36A, SPATA8, FBRSL1, CYCSP45, MTCO1P31, DPRXP5, RPLP2P1, RP11-252I14.1, RNF25, RP11-336N8.2, BCL9P1, RPL12P21, RP11-534L20.4, ATOH7, RP11-578F21.1,
AC002310.10, SOFU1, SNX18P1Y, HMGB1P11, FDPSP4, RP11-473O4.1, HSPE1P27, RP11-262M14.2, KRT8P3, BMS1P21, UBE2L4, RPS7P12, CDCA4P1, AC087163.2, OGFOD1P1, RP13-512J5.1, AC002075.4, CTD-2535L24.2, SETP7, IFNA20P, RP11-158D2.1, IL6RP1, EBAG9P1, RP11-679I18.4, SFR1P1,
RP1-308E4.1, KRT17P5, TRBV10-3, RP11-646E18.3, CPNE1, TAF9BP2, AC007064.22, TREX2, RP11-269G24.8, LANCL2, CTA-326K9.1, OR4N1P, RP11-73M18.11, RP11-30L15.4, RP11-430C1.2, AC226150.3, AC093106.6, RPS27P29, RP11-417N10.3, RPL23AP80, MIX23P5, LHX4, QTRT1P1, AC007560.1, RP11-397J20.1,
ZNF830, RP4-800G7.2, HNRNPDLP2, CICP2, NONOP2, XKR3, CTD-2547E10.6, TRBV5-6, SEPHS1P6, PTX4, MGAT4EP, THRAP3P1, RRAGD, CBX5P1, SLC5A2, RP11-417N10.5, JUND, SAP18P2, RP11-609L23.2, SERPINB13, SLAMF9, PCMTD1P1, OR4A11P, RP11-419M24.1, SIPA1L3,
FCF1P1, KCNV2, HNRNPA3P1, AC108059.4, RPL7P60, MRM3P2, TBX5, USP32P3, FAM90A25P, RP11-179A10.2, MPP2, RAD1P1, AC005086.2, DRC4, FLACC1, SLC39A12, RP5-849H19.2, LRFN5, AC003005.4, FANCC, UMAD1, RPS27P23, KRTAP5-4, AC019097.7, RP11-393I2.2,
VN2R3P, CISD1P1, ATP5MGL, ZAR1L, RALGPS2, AP000705.8, DNAJC19P8, ZNF57, ARHGAP17, YWHAZP3, PLCL1, GRIK4, RP11-136F16.2, RGS6, RPL26P30, GSTT4, NPM1P22, RP11-173G21.1, KLHDC1, RFPL2, RPL14P3, KRT8P6, SETP1, CD8B2, AMIGO3,
PCDHB9, ZNF580, ALG1L3P, RP11-496H15.2, CTD-2140B24.4, RP5-994D16.11, RIN1, RPS20P35, RP11-175B9.3, RP11-123N4.4, JRKL, HOXD12, PGAM5P1, RP11-108O10.8, SOX14, SEMA6D, CTD-2049O17.1, C10orf105, TMC6, SLC4A9, KRT17P3, OR2V1, RAB11B, FOXRED1, PCDHGA4,
RPL29P12, RP11-578F21.2, L1TD1, KRABD3, AKR1B1P6, MPHOSPH10, KLF18, CHRNG, SLC24A5, TNRC6C, ACRBP, RP11-99E15.3, RP11-178D12.2, PRAMEF12, SLC9A3P1, RP11-44F21.4, UCN2, MAZ, SLC19A4P, RAMP3, YJEFN3, SAPCD2P3, RNF212B, ZNF322P1, RP11-206P5.2,
KCNMB4, LMNTD2, NKX2-2, AKAP6, RP11-341D18.5, RP11-87O11.1, CTD-2272G21.2, ACHE, ZNF317P1, CICP22, CTD-3138B18.4, CTRL, RP11-735A19.2, CTBP2P7, FUS, RP3-347M6.1, RP11-255B23.1, BMF, RAB40C, RPL21P123, METTL8P1, TGFB3, SETD1A, RP11-329J18.4, AC068657.2,
PCDHB14, RPS15AP11, TPT1P4, MRM1, OGFOD3, DMRTC2, RP13-177J6.4, UNC93B6, NXT1P1, DVL3, CELA2A, CTD-2533K21.3, MOS, RP11-458I7.1, OR1X5P, TCOF1, POM121L6P, RP4-740C4.5, RP11-20I20.1, RP11-193H5.8, KRT18P33, RP11-126O22.4, RP11-713H12.2, TASP1, CSNK2A3,
CHST14, RPL21P40, RP11-560G2.2, RP11-5N19.3, RPL7L1P9, SFT2D3, ILKAP, RPL12P44, HMGB3P12, ARF4P1, CARS1P1, OR6S1, C1orf35, RP11-1060J15.5, SLC25A5P7, SAMD14, BRICD5, VHLL, RP11-423F24.3, AC141586.5, IQCB2P, MTHFD2P4, MRM3, PSMC1P13, RP11-72B4.2

Transcription factor: NRF1 (nuclear respiratory factor 1)
